# PMC6605752-JEM 20181726 TableS1.xlsx-MYC Translational targets-Table S1 Lists Of Translational Targets Of MYC In MYC ON Vs MYC OFF P493 Cells And Their 5 UTR Sequences MYC

Organism: Homo sapiens
Source: Enrichr library Rummagene transcription factors
Set type: gene sets mined from supplementary tables of open-access papers
Resource: https://rummagene.com/

Genes (1039):
KLHL12 EBPL FABP5 CLPTM1L WSB1 STARD9 SRSF2 POLR2F RNASEH1 SERP1 TMEM165 SLC35A4 LAMTOR4 RNF149 NADK NFATC2IP MRPL40 TECR ATAD3A MANEAL POLR1D CENPM MPV17 TMEM59 VMA21
SLC7A1 GBP3 RPS10 ATG12 DYNC1H1 UBXN6 NEK7 H4C13 ABCC12 ATP5IF1 RTN4 NOP10 PPIA CD48 TTL RPS21 GPBP1L1 MRPL38 NOP2 ADAR KRTCAP2 WDR83OS HERPUD2 SNIP1 HCLS1
FBRSL1 POLR3GL RTRAF GYPC GTF3C1 NDUFS6 CORO7 ZMYND19 TMEM50B CNGB3 FKTN BCL2 CYRIB TOMM5 RBMS1 WDR41 COXFA4 ASCC3 RHOF BAX CIRBP HIGD1A ADIPOR1 B4GALT5 KCNA1
PLCG2 MAPKAPK5 TPM4 KIAA1191 NDUFB7 PET100 S100A11 SLC35B4 MPST KIF22 SH3BGRL3 XAB2 ZNF880 H4C5 SH3BP2 TXNL4A PHF5A PPM1G NCEH1 FADS3 TSPAN3 DTD1 PTDSS1 HCST LSM3
ARL8B TM9SF2 DBN1 NOC2L RABIF UFM1 ATP5PB DGUOK ATP6V0E1 BOLA3 NDUFB2 PWP2 FAM220BP POLR1A POLR2I SUPT5H URM1 NKX3-1 SCAF4 KGD4 SMARCA4 AMZ2 DHX16 SLC35A1 SLC35F2
HSD17B7 ATG4B ANAPC16 SCMH1 BCL2L1 HDGFL2 CEP63 IFITM3 RCE1 CNN2 ZNF318 CREG1 ADAM9 DHRS7 PTEN KRAS LMBR1 ACTN4 RUFY3 PCED1A KDM5B ADGRV1 UCHL3 ORMDL2 SUSD1
RNF14 CTDP1 MZB1 TMOD3 LYPLAL1 FKBP11 GRK3 CSNK1E SLC18B1 FAM220A CD63 REPIN1 CUTA DUS4L CTPS1 ADSL PPM1A NT5C3B RNF13 AK6 USF2 SGK3 DAPL1 DERA MRPL32
NPL COX6B1 CAT ADAP2 NDUFS8 APH1B GOLGA7 GUF1 SNX13 DPH2 UBE2O ANAPC13 TTC3 THOC7 TIMM17A ZNF146 S100A10 ZBTB25 MPC1 ZDHHC5 MAPKAP1 TMEM167B SLC7A6 RALGDS ATP5MC1
SLC11A2 ABCF1 ARHGDIB CDC42SE2 CNIH4 UBE2Q2 HMGN5 TGOLN2 SLIRP TPRKB AGPAT2 PTGES2 POLR2K BCL2L2 RAB5A ROMO1 TRAF7 DYNLT1 PKD2 PRDX4 ATP1B3 NAA50 RALGPS2 DDX46 TIMM13
WDR20 NDUFA3 NCBP2 JKAMP TP53BP2 DAZAP2 CLNS1A MYL6B MAPK8IP3 SYNJ2BP TMED2 CNDP1 DDTL NEDD8 H4C11 KDM3B RANGRF POLR2A PAM16 ABL2 PRRC2C COX7A2L DDX10 CBFB HDDC2
H4C8 DIAPH3 VPS4A DENND6A UQCR11 ATP5F1D LARP1 GNG5B LSM5 HEXB TMSB10 JUN TIAM2 ATP5MJ KANK2 HDLBP TCL1A RAD23A ARRB2 PLCG1 CPNE7 DOCK10 ELOF1 CIAO2B CD52
EIF4G1 KLF16 DAP HSBP1L1 SLC12A9 PCK2 ATP5MG FAM53B TCTN3 GSAP NIPA2 RPS27 LIG1 MRPL33 H4C6 RWDD1 PANK3 RPS6KB1 SLMAP NME2 SYNGR3 ERGIC2 CINP NUDT3 GLRX2
IBTK NRAS C8orf44-SGK3 SF3B5 TAX1BP3 PLP2 M6PR MANF DMAC1 PAFAH1B2 PIP4P2 MYDGF IRF4 ARMCX6 HYOU1 TXN SUMF1 UBL5 IFI27 VHL TMEM138 TPST2 DPM2 TOMM7 PFKM
LONP2 TOMM6 MRPL41 ATP5ME URB1 HSPE1 VIPR1 ACAT2 JTB SMIM30 MAP4K5 STK11 FUNDC2 ARIH1 TCOF1 TMEM258 EIF4EBP1 TSPAN4 PDE1B ASNSD1 MIA3 GFUS HINT1 H4C4 RAB3D
RHBDD1 RNF34 MED18 ISOC1 ELOVL1 RAB10 WASHC4 CBL FKBP1A DBI RSRP1 TLK2 PFN1 TRANK1 ISG15 HSBP1 SPCS1 FKBP1C ARPC3 NDUFA1 SFXN4 NDUFB6 NME2P1 TOE1 CNOT8
PDHX PDCD5 ZNF76 GTPBP2 SMYD2 NKIRAS2 PLPBP PAK1 B2M HUWE1 RFX7 EPHB4 TXNDC12 FOXJ3 TPCN2 FRS2 IFITM1 GET1 GSTK1 RPRD2 MAP2K4 POLRMT OGDH DNPH1 COX7B
INTS10 VAPA ANKHD1 SNRPD1 SH3GL1 EIF4E FKBP5 UBE2N ERC1 TOMM20 INTS3 CXXC5 TSR2 PGAM5 EMD RNF145 POLR2M ATXN2L XBP1 IRAG2 LY75 PAK2 CCDC157 TRIAP1 CCNI
NDUFA8 MEOX2 ZZZ3 FKBP2 ATP5PF CCDC69 ABCD4 IFT57 MAX STT3A EI24 GPATCH8 TFDP3 PEDS1-UBE2V1 SRP14 LRP8 ABCF3 HDAC3 ZDHHC20 SPRED1 GTF2A2 MAP2K2 CMC1 UBE2V2 SRRM2
MIOX EXOC4 NDUFS5 UPF3A L3HYPDH CSPP1 POU3F3 N4BP3 GMCL2 LRRK2 TIMM10 NDUFB4 FLNA ATAD3B PARK7 ATP5MF ACP1 DCLK1 EXOSC10 PTP4A2 SLC7A5 RFT1 BANF1 MAD2L2 ANAPC5
NME1 NAA11 GSS PELI2 MLEC SLC29A4 DYNLL1 NCBP2L SRP68 WDR3 NDUFB5 YIF1A ENY2 XRCC1 CLIC4 CYP27B1 H4C9 ERH URI1 INO80E ATP5MC3 H4C3 PTPMT1 CELF1 NOP16
PBX2 SELENOF YY1AP1 DYSF ZNRD2 DUS1L FLAD1 CBY1 TNRC6B CERS2 SEC14L1 ACLY KBTBD7 GFER SLC38A10 GSK3B RPL22 GPX1 PCNP GTF3C6 OPTN LNPEP TYROBP BORCS8 DDRGK1
NISCH PSMD8 POLD2 GNG5 ARL6IP1 ENO3 BAP1 DYNLRB1 AMD1 NDUFC2 PCGF3 GMFB RABEPK RPL30 H4C2 CLCN3 MCRIP2 MZT2B SURF4 ABRACL COX14 CRTAP EZH1 MRPL54 DDT
DDX56 POLE3 EOLA2 SLC35F5 QKI ADPGK SON PFDN4 YWHAE TMSB4X RERE PSMA3 TBL1XR1 GPR137 AMH TRAPPC9 NHP2 BTBD2 UQCRQ CLEC2D ELOB CTNNA1 ZBTB2 JPT1 H4C15
CYB5B NDUFA11 TRIM44 CHCHD2 GLG1 RPS28 PLEKHJ1 NUP58 NDUFA6 S100A13 KIF1C CKS2 SMS XPOT RNF213 VAMP8 TST AGO1 DGKZ DENR EXOC5 DDX42 ORMDL1 PLRG1 TNIP2
MZT1 UQCR10 GBP2 CCDC117 PARP3 KXD1 SFXN1 SARAF ELP6 RSPRY1 VDAC2 SNU13 ISCU MAPK1 ANKRD10 RRP12 SOCS4 NOLC1 ADH5 NDUFAF6 COTL1 RCSD1 STK25 PRPF6 GTF3A
RNF126 POLR3E YWHAQ GMFG SLC25A36 ARHGDIA STK4 SLC66A2 TACC3 CALM3 ABI2 FAAP100 AGPAT3 TRAF3 B3GALNT2 SEH1L VBP1 SLC38A5 BFAR SELENOT ARF6 TXNDC17 ATP6V0B CYBA SSR4
PARP1 COX5A HUS1 CHMP2B SEC61B ABLIM1 RRAS2 RUNDC1 BST2 ATP5MGL EEF1E1 SELENOH ARPC5L TM7SF3 RPL4 SPTAN1 DDA1 NAA30 PFDN5 MARCHF6 NDUFC2-KCTD14 CNOT11 TRAPPC2L CDK2AP2 NAA38
CREBZF E2F4 MBD2 OTUD7A SZRD1 SAP18 P4HB CORO1C PDCD2 TIMM8B COX7A2 MRPL21 JCHAIN WDR46 USP14 POMP ANKHD1-EIF4EBP3 AP1S1 RRAGD TIMM9 MICOS10 ATG4D BTD LRTOMT DPY30
OLIG2 VEZT CSTB H4C12 ATP6V1G1 DHX37 RPA3 SHISA5 GBF1 GPRC5A RIC8A CALM2 ART4 SEPTIN11 TASOR DCTN6 LAMTOR2 GABRA1 ATP5F1E SLC25A37 FXYD5 PSMA7 RGS19 PSMG3 ODC1
SMIM11 ATOX1 MRPS26 CLP1 INCENP MRPL37 CSNK1G2 LUC7L2 NDUFC1 ERGIC1 SRRT BOD1L1 LAMC1 PPP2R2D H2AC4 MAGED2 CACYBP NDUFB9 PHYKPL KDM5A CCDC150 USP5 MRPL36 ANKRD17 LRRFIP2
DNAJC19 MYH9 PTPN18 LSM4 CDK12 PTPRCAP HBP1 TMEM160 ATP5F1EP2 GARNL3 LSM7 USP19 UBA1 CD4 THOC6 ZNF878 ELMO1 PDZD11 LAMTOR5 COMMD2 RBM14-RBM4 SLC44A1 BEND4 PPT1 RNF10
NELFCD UBE2J1 AHRR RPRD1A MIEN1 SNRPF FAT4 SRI BAG3 FBXO44 SMIM29 MCFD2 SGTA SETDB1 UBE2G2 NDUFAF8 ZNHIT1 UBE2D3 HMGN1 CHCHD2P9 NENF ZNF384 SDHA GBP1 POFUT4
MIX23 PHPT1 CERK MALT1 NIPBL COPS9 RGP1 COX6C ARFGEF2 CTDSP2 CUL4A CACNB1 MOCS2 IRAK1 H4C1 MZT2A TFDP1 BPNT2 TICRR BANK1 TMEM126A NR1H2 MCM3AP KNOP1 ZC3H4
DHX30 TRAM1 RBM3 CNR1 MTX1 DCTN3 CDT1 PCLAF TXNDC5 BNIP3 RBM14 GLRX SLC35D4 TPTEP2-CSNK1E EIF2B1 IFI27L1 NREP ANKRD55 PARP6 HDAC9 CAPZA2 YAE1 BTBD1 ALAD SLC25A19
MAP3K7 ANKLE2 ARHGEF2 MRPS18C HPRT1 SUPT4H1 NPRL2 GPX4 DCTPP1 MRPL14 ARMC1 FAM174C PEDS1 ATP5MK EOLA1 SLC25A39 SNX22 ATG4A MRPS12 RAPGEF6 COPS7B H2AC8 GGH CYB561A3 CCNB1IP1
COA8 ALG8 TMX1 DENND1A PTTG1IP CCSER2 RABEP1 CCAR2 TAF2 SLC39A14 NDUFB11 POP7 SSR3 SLC22A5 PRPF8 SUMO1 PPP1R12C CCNL2 RIMKLB NME1-NME2 DCTN1 RAD52 MEA1 UST PCBD1
ZDHHC3 TBC1D20 CCDC18 PFDN2 PLEKHA2 PFDN1 MED11 IFI27L2 TCF3 CARM1 ALG3 FAM135A CDIPT GDE1 PHB2 RNF181 TOMT FABP5P3 SNX3 UNC45A AUP1 FBXO9 CHD8 H4C16 NDUFAB1
ANAPC11 UQCC5 HMGN2 SELENOW BCL7B H2BC11 NAV1 AKT1 DCPS RPS2 SEPTIN2 MFNG MCM5 CHKA CSNK1A1 GOLGA2 NDUFB10 CD320 ATP5PO CD22 SEPTIN9 MED21 FXR1 RPL37AP8 BECN1
PPP2R5C DAZAP1 MIIP OAZ1 IFI30 LBHD1 PTBP3 POLR2L LY75-CD302 CADM2 SPCS3 UBE2NL CNOT12 FAU SIDT1 ODR4 PSMD2 ABHD3 COMMD10 NCAPD2 NUP188 COX7A2P2 IFNGR2 CALM1 ENTR1
TLR4 RFK TMEM222 VMA22 AKT2 PCNX4 IDH2 CISD2 IFITM2 NUP98 PAFAH1B3 KIF4A H4C14 ATAD3C DVL2 SKP2 RPS12 BNIP2 RPL37A NDUFA9 OST4 HROB NPM3 NAAA CNST
ILF3 PRR7 CTSZ BTK MYBL2 SNRPD2 GON4L PSME3 GMCL1 ARIH2 FAM149B1 SEM1 IFNGR1 NAB1 TSPO WDFY1 TRAF4 KIF4B ACTG2 MAPK13 MRPS25 AFMID UBE2I JDP2 SEC61G
CGRRF1 SLC39A9 UMODL1 EWSR1 CD47 HACD3 RIDA NDUFA13 FBXO28 ARL6IP4 PRELID3B ENOPH1 MRPL51 HMG20B

Study: PMC6605752
